negative regulation of protein acetylation (GO:1901984)
Rattus norvegicus, miEAA, GO Annotations indirect mature

microRNAs (6):
rno-miR-140-5p, rno-miR-93-5p, rno-miR-138-5p, rno-miR-9a-5p, rno-miR-200a-3p, rno-miR-34a-5p
